Intellectual disability-eye abnormalities-microcephaly-peripheral spasticity syndrome
Homo sapiens, Orphanet rare diseases and associated genes

A rare, genetic, syndromic intellectual disability disorder characterized by intellectual disability, significant motor delay, severe speech impairment, early-onset truncal hypotonia with progressive distal hypertonia/spasticity, microcephaly, and behavioral anomalies (autistic features, aggression or auto-aggressive behavior, sleep disturbances). Variable facial dysmorphism includes broad nasal tip with small alae nasi, long and/or flat philtrum, thin upper lip vermillion. Visual impairment (strabismus, hyperopia, myopia) is commonly associated.

Identifier: ORPHA:404473
Parent terms: is a Multiple congenital anomalies/dysmorphic syndrome-intellectual disability; is a Genetic multiple congenital anomalies/dysmorphic syndrome-intellectual disability; is a Rare disorder with progressive vitreoretinopathy disorder as a major feature

Associated genes (1):
- CTNNB1 (catenin beta 1): disease-causing germline mutation(s), PMID:24614104
